Organism: Mus musculus
Source: miEAA, miRTarBase mature

microRNAs (2):
mmu-miR-324-3p mmu-miR-9-5p

microRNA set: Pcmtd2
